Organism: Homo sapiens
Source: DISEASES (Jensen lab), knowledge channel; confidence from 1 to 5

Genes annotated directly (3):
- MLPH (melanophilin): confidence 5, MedlinePlus
- MYO5A (myosin VA): confidence 5, MedlinePlus
- RAB27A (RAB27A, member RAS oncogene family): confidence 5, MedlinePlus

Term: Griscelli syndrome
An integumentary system disease characterized by silvery gray sheen of the hair and hypopigmentation of the skin.
Identifier: DOID:0060831
Synonyms: Chediak-Higashi-like syndrome; Chédiak-Higashi-like syndrome; Griscelli disease; Griscelli-Prunieras syndrome; Griscelli-Pruniéras syndrome; partial albinism-immunodeficiency syndrome
Parent terms: is a hemophagocytic lymphohistiocytosis; is a autosomal recessive disease; is a sensorineural hearing loss; is a pigmentation disease; is a piebaldism; is a primary immunodeficiency disease
